# Breast_Lee10_52genes

Organism: Homo sapiens
Source: GeneSigDB
Tissue: Breast
Study organism: Human
Platform: affy_U133A
Source paper: PMID 20068086, ST1-41

Supplementary Table 1:The list of 52 biomarkers for training a COXEN gene expression model for doxorubicin.

Genes (51):
APOB ARHGAP19 ARHGEF5 AVPR1B B4GALT4 CHKA CPN1 CRLF3 CTDSPL CTSF CTTN DIP2A DNAJC7 ERAL1 ERCC8 GDPD5 GIPC1 GJB3 GPRC5A GRB14 HPRT1 ICE1 INPP4B LAMC2 LGALS3
LMNA LUC7L3 MAPK6 MST1R MT1P3 NSL1 PAXIP1 PDXK PER1 PLLP POLE3 PPFIA1 RO60 RP11-16F15.1 SLC25A16 TDP2 TERF2IP TGFBR3 TIPRL TLE1 TLK2 TMEM184B TSPAN1 VIPR1 WSB1
ZNF207
